# tRNA wobble uridine modification

Organism: Candidozyma auris
Source: Gene Ontology annotations
Aspect: biological process
Evidence codes: IEA electronic annotation

The process in which a uridine at position 34 of a tRNA is post-transcriptionally modified. The wobble nucleoside of the tRNA sequence  (position 34) corresponds to the first position of the anticodon.

Genes annotated directly: acts upstream of or within, IEA (4):
- CJI97_001712
- B9J08_004251
- B9J08_002644
- B9J08_001598

Further genes annotated to more specific terms (5):
- B9J08_001912
- B9J08_003018
- B9J08_003745
- B9J08_005220
- B9J08_000230

Identifier: GO:0002098
Parent terms: is a tRNA wobble base modification
Child terms with annotated genes: tRNA wobble position uridine thiolation (1); tRNA wobble base 5-methoxycarbonylmethyl-2-thiouridinylation (4)
